Organism: Canis lupus familiaris
Source: Gene Ontology annotations
Aspect: biological process
Evidence codes: IBA biological aspect of ancestor; IEA electronic annotation; ISS sequence or structural similarity

Genes annotated directly (2):
- GHRL (ghrelin and obestatin prepropeptide): involved in, ISS; IEA
- CAV2 (caveolin 2): involved in, ISS; IBA; IEA

Genes annotated directly: involved in, IEA (10):
ALOX5, APOE, APOH, ATOH8, ATP5IF1, GDF2, KRIT1, RGCC, TNF, VASH1

Genes annotated directly: involved in, IBA; IEA (4):
- CAV1 (caveolin 1)
- CNMD (chondromodulin)
- THBS1 (thrombospondin 1)
- TNMD (tenomodulin)

Further genes annotated to more specific terms (5):
- DLL4 (delta like canonical Notch ligand 4)
- FLT1 (fms related receptor tyrosine kinase 1)
- MMRN2 (multimerin 2)
- NGFR (nerve growth factor receptor)
- PDCD10 (programmed cell death 10)

GO term: negative regulation of endothelial cell proliferation
Any process that stops, prevents, or reduces the rate or extent of endothelial cell proliferation.
Identifier: GO:0001937
Synonyms: down regulation of endothelial cell proliferation; down-regulation of endothelial cell proliferation; downregulation of endothelial cell proliferation
Parent terms: is a regulation of endothelial cell proliferation; is a negative regulation of epithelial cell proliferation
Regulates: negatively regulates endothelial cell proliferation
Child terms with annotated genes: negative regulation of blood vessel endothelial cell proliferation involved in sprouting angiogenesis (5); negative regulation of vascular endothelial cell proliferation (1)
